Structure: hypodermis (part 1 of 4)
Species: Caenorhabditis elegans
Database: WormBase anatomy annotations
Description: Epidermal layer.
Identifier: WBbt:0005733
Parent terms: is a Tissue; part of epithelial system
Child terms with annotated genes: anterior hypodermis (1492); rectal epithelium (1566); hook hypodermis (3); tail hypodermis (925); hypodermal cell (2946)
Further genes annotated only to more specific terms: 2107

Genes expressed here (864):
- apl-1: partial, WBPaper00029072
- nlp-29: WBPaper00004975; WBPaper00053516 | enriched, WBPaper00037950; WBPaper00061340; WBPaper00065841
- pdi-3 (Protein disulfide-isomerase): WBPaper00005704
- col-144: WBPaper00032062 | enriched, WBPaper00037950; WBPaper00065841
- gfrp-1: WBPaper00046585 | enriched, WBPaper00051245
- ins-27: WBPaper00042184
- pign-1: WBPaper00050531
- mir-241: uncertain, WBPaper00026781
- tre-4: WBPaper00006525; WBPaper00041915
- nfyb-1 (Nuclear transcription factor Y subunit nfyb-1): WBPaper00060006
- nipi-3: WBPaper00031666; WBPaper00050514
- nhr-64: WBPaper00006412
- srz-13: WBPaper00006525 | uncertain, WBPaper00053510
- inx-13: WBPaper00005286 | enriched, WBPaper00065841
- die-1: WBPaper00004781; WBPaper00024291; WBPaper00044621
- din-1: WBPaper00024451
- T19A5.3: enriched, WBPaper00037950; WBPaper00050990; WBPaper00061340; 1 more
- col-115: enriched, WBPaper00037950; WBPaper00050990; WBPaper00061340; 1 more
- insc-1: WBPaper00036040 | enriched, WBPaper00037950
- let-4: WBPaper00040698
- klf-3: WBPaper00042262 | enriched, WBPaper00037950; WBPaper00065841
- paqr-3: WBPaper00039827 | enriched, WBPaper00037950
- unc-50: WBPaper00031010
- kin-29: WBPaper00005098; WBPaper00058746
- pst-2: WBPaper00035477 | enriched, WBPaper00037950
- F53F1.4: WBPaper00056939 | enriched, WBPaper00037950; WBPaper00061340; WBPaper00065841
- acdh-10: WBPaper00031914; WBPaper00031915
- ceh-20: WBPaper00029055 | enriched, WBPaper00037950 | partial, WBPaper00035102
- ttr-33: WBPaper00053620
- mlt-11: WBPaper00026763 | enriched, WBPaper00037950; WBPaper00065841
- gob-1: WBPaper00026837
- dlc-1: WBPaper00058717
- ddr-2: WBPaper00041722 | enriched, WBPaper00050990
- spv-1: WBPaper00048842
- dig-1: WBPaper00028377
- daf-5: WBPaper00006391
- fah-1: WBPaper00031468
- mir-238: WBPaper00066207
- fat-6: WBPaper00027749 | enriched, WBPaper00065841
- mlt-10: enriched, WBPaper00037950; WBPaper00050990; WBPaper00061340; 1 more
- ssup-72: WBPaper00048853
- C52G5.2: enriched, WBPaper00037950; WBPaper00050990; WBPaper00061340; 1 more
- cyp-36A1: WBPaper00054872 | enriched, WBPaper00050990
- slc-36.1: WBPaper00056957
- mai-1: WBPaper00052941
- rhr-2: WBPaper00049246 | enriched, WBPaper00050990
- rips-1: WBPaper00064568
- smf-3: WBPaper00035236
- C02F4.4 (uncharacterized protein): enriched, WBPaper00037950; WBPaper00050990; WBPaper00061340; 1 more
- tpst-1: WBPaper00024673
- ife-2: WBPaper00029088; WBPaper00036364
- peb-1: WBPaper00013471; WBPaper00024643
- dop-1: WBPaper00049635
- daf-42: WBPaper00065378
- mir-58.1: WBPaper00036050
- snf-3: WBPaper00006525; WBPaper00044443
- flor-1: WBPaper00065995 | enriched, WBPaper00050990; WBPaper00051245; WBPaper00061340
- uggt-1: WBPaper00060116
- nlp-24: WBPaper00046673
- gly-13: WBPaper00003352
- spin-1: WBPaper00006525 | enriched, WBPaper00037950; WBPaper00065841
- C29F7.3: WBPaper00005281; WBPaper00035098 | enriched, WBPaper00037950
- sem-2 (Transcription factor sem-2): WBPaper00038130
- F01G10.10: enriched, WBPaper00037950; WBPaper00050990; WBPaper00061340; 1 more
- vab-3: partial, WBPaper00065995
- mrp-5: WBPaper00005281; WBPaper00024561; WBPaper00045300
- T14A8.2: enriched, WBPaper00037950; WBPaper00050990; WBPaper00061340; 1 more
- cct-1 (T-complex protein 1 subunit alpha): WBPaper00002985
- rpn-7: WBPaper00006525; WBPaper00049177
- C23H4.8 (EGF-like domain-containing protein): enriched, WBPaper00037950; WBPaper00050990; WBPaper00061340; 1 more
- klo-2: WBPaper00037943
- aap-1 (SH2 domain-containing protein): uncertain, WBPaper00005614
- unc-62: WBPaper00035102; WBPaper00042092; WBPaper00042262
- sax-3: WBPaper00002997; WBPaper00026680
- pdi-1: WBPaper00002957; WBPaper00056420
- let-765: WBPaper00036029
- ect-2: WBPaper00049309 | enriched, WBPaper00050990
- nhr-114: WBPaper00006194
- mep-1: WBPaper00005338; WBPaper00006525
- ctsa-1.1: WBPaper00006525 | uncertain, WBPaper00005281
- mir-34: WBPaper00050488
- ddo-3 (D-aspartate oxidase 3): WBPaper00006525; WBPaper00040844; WBPaper00055548 | enriched, WBPaper00037950
- bus-18: WBPaper00032379
- ptrn-1 (Patronin (microtubule-binding protein) homolog): WBPaper00048540; WBPaper00050210
- F58H1.2 (uncharacterized protein): enriched, WBPaper00061340 | partial, WBPaper00034649
- wdr-46: WBPaper00040627
- sups-1: WBPaper00059266 | enriched, WBPaper00037950; WBPaper00050990; WBPaper00061340; 1 more
- ptr-23: WBPaper00038064 | enriched, WBPaper00050990; WBPaper00065841
- nhr-246: WBPaper00056939
- hda-1: WBPaper00006525; WBPaper00043890
- skn-1: WBPaper00006024
- cwn-2 (Protein Wnt-2): WBPaper00040343
- vha-7 (V-type proton ATPase 116 kDa subunit a 4): WBPaper00004842 | enriched, WBPaper00051245
- iscu-1: WBPaper00060984
- aman-2: WBPaper00006525; WBPaper00027768
- nud-1 (Nuclear migration protein nudC): WBPaper00004895
- let-526: WBPaper00040473
- nhr-1: WBPaper00005281; WBPaper00066710
- hst-3.2: WBPaper00041895
- unc-71: WBPaper00002626 | partial, WBPaper00002626
- let-7: WBPaper00041775; WBPaper00048645
- wrt-4: enriched, WBPaper00037950; WBPaper00050990; WBPaper00061340; 1 more
- grl-5: WBPaper00058700 | enriched, WBPaper00037950; WBPaper00061340; WBPaper00065841 | partial, WBPaper00028754
- nhr-22: WBPaper00006525; WBPaper00003754
- qdpr-1: WBPaper00046585
- gsnl-1: WBPaper00038444 | partial, WBPaper00026667
- cln-3.1 (Battenin): WBPaper00027030
- puf-8: WBPaper00028346
- pxn-1: WBPaper00046086
- T19B10.5: enriched, WBPaper00037950; WBPaper00051245; WBPaper00061340
- cysl-2 (Bifunctional L-3-cyanoalanine synthase/cysteine synthase): WBPaper00059566
- cgt-3 (Ceramide glucosyltransferase 3): WBPaper00038174
- mak-1: WBPaper00006525; WBPaper00046636
- isy-1: WBPaper00054192
- C06C3.4: WBPaper00027104 | enriched, WBPaper00061340
- acs-19: WBPaper00006525; WBPaper00005281; WBPaper00048645
- msra-1: WBPaper00035203 | enriched, WBPaper00037950
- arf-1: WBPaper00006525; WBPaper00066679
- num-1: WBPaper00031894
- nhr-62: WBPaper00044037
- pgp-10: WBPaper00006525 | enriched, WBPaper00050990; WBPaper00051245; WBPaper00065841
- cht-5: WBPaper00013158 | enriched, WBPaper00037950; WBPaper00061340
- lips-7: WBPaper00046138 | enriched, WBPaper00037950; WBPaper00065841
- hsp-16.41: WBPaper00001340; WBPaper00001497
- dli-1: WBPaper00039784
- eff-1: WBPaper00025022; WBPaper00049194
- pes-9: WBPaper00001752
- spc-1: WBPaper00005321
- sir-2.1: WBPaper00026947; WBPaper00035442
- nnt-1 (NAD(P) transhydrogenase, mitochondrial): WBPaper00006525 | enriched, WBPaper00037950; WBPaper00050990
- wrn-1: WBPaper00024206
- pak-1: WBPaper00002544; WBPaper00044122 | enriched, WBPaper00037950 | partial, WBPaper00003060
- tln-1: WBPaper00050698
- lron-8: WBPaper00040470 | enriched, WBPaper00037950; WBPaper00050990
- lin-46 (MoeA N-terminal and linker domain-containing protein): WBPaper00013416 | enriched, WBPaper00065841
- ckb-2: WBPaper00006525; WBPaper00031857 | enriched, WBPaper00037950
- ztf-16: WBPaper00040681 | enriched, WBPaper00037950 | partial, WBPaper00035549
- bus-24: enriched, WBPaper00037950; WBPaper00050990; WBPaper00061340; 1 more
- lron-11: WBPaper00040470
- zhit-3: WBPaper00041419 | enriched, WBPaper00050990
- klp-15: WBPaper00003965
- bec-1: WBPaper00006070
- dhs-16 (3beta-hydroxysteroid dehydrogenase dhs-16): WBPaper00040978 | enriched, WBPaper00050990
- Y48G1BR.1: enriched, WBPaper00037950; WBPaper00050990; WBPaper00051245; 1 more
- unc-14 (RUN domain-containing protein): WBPaper00053027
- sqt-3: WBPaper00027067 | enriched, WBPaper00037950; WBPaper00061340; WBPaper00065841
- fkb-5 (peptidylprolyl isomerase): WBPaper00029155 | enriched, WBPaper00037950; WBPaper00050990
- ced-1: WBPaper00004503 | enriched, WBPaper00037950
- let-653: WBPaper00006525; WBPaper00049934
- pinn-4: WBPaper00005281; WBPaper00038444
- set-29: WBPaper00054298 | enriched, WBPaper00050990
- bed-3: WBPaper00048402 | enriched, WBPaper00037950; WBPaper00065841
- col-92: WBPaper00044013
- set-16: WBPaper00006525; WBPaper00054298
- osr-1: WBPaper00006525; WBPaper00013472 | enriched, WBPaper00037950; WBPaper00050990; WBPaper00061340
- pdk-1: WBPaper00003568; WBPaper00049199
- dbd-3: enriched, WBPaper00037950; WBPaper00050990; WBPaper00061340; 1 more
- igcm-2: WBPaper00033047 | enriched, WBPaper00050990
- hir-1: WBPaper00055344 | enriched, WBPaper00037950; WBPaper00050990
- srj-24: WBPaper00060815
- nac-1: enriched, WBPaper00037950; WBPaper00051245; WBPaper00061340; 1 more
- hsp-16.2: WBPaper00001497
- nhx-3: WBPaper00005421 | enriched, WBPaper00050990; WBPaper00065841
- ttx-7: WBPaper00027104
- catp-7: WBPaper00053837
- aip-1: WBPaper00004641; WBPaper00049177
- tps-2: WBPaper00061131
- inx-5: WBPaper00005286 | enriched, WBPaper00037950; WBPaper00065841
- wrt-3: WBPaper00003717 | enriched, WBPaper00037950; WBPaper00050990
- cnp-3: WBPaper00031862 | enriched, WBPaper00065841
- rict-1: WBPaper00032966
- ddo-1: WBPaper00040844
- daf-19: WBPaper00003977 | uncertain, WBPaper00042262
- ell-1: WBPaper00040146
- old-1: enriched, WBPaper00050990 | partial, WBPaper00004896; WBPaper00065995
- kmo-1: enriched, WBPaper00037950; WBPaper00050990; WBPaper00051245; 1 more
- nekl-3: WBPaper00006525; WBPaper00046177; WBPaper00050382 | enriched, WBPaper00037950; WBPaper00050990
- uroc-1: enriched, WBPaper00037950; WBPaper00050990; WBPaper00051245; 1 more
- lin-26: WBPaper00002551; WBPaper00050698 | enriched, WBPaper00051245
- seu-1: WBPaper00030970
- col-107: enriched, WBPaper00051245; WBPaper00061340; WBPaper00065841
- grd-1: enriched, WBPaper00037950; WBPaper00050990; WBPaper00061340; 1 more
- let-721: WBPaper00035219
- vha-3: WBPaper00003195 | enriched, WBPaper00037950
- fkh-7: WBPaper00042262 | uncertain, WBPaper00042262
- phm-2: WBPaper00056538
- pod-2 (acetyl-CoA carboxylase;biotin carboxylase): WBPaper00006525; WBPaper00038364; WBPaper00060047
- xrn-1 (5'-3' exoribonuclease 1): WBPaper00006308
- epn-1: WBPaper00006525; WBPaper00043929
- grl-4: WBPaper00028754 | enriched, WBPaper00061340; WBPaper00065841
- maa-1: partial, WBPaper00028338
- wrt-2: WBPaper00003717 | enriched, WBPaper00037950; WBPaper00050990; WBPaper00061340; 1 more
- unc-44: WBPaper00050654
- wee-1.3: WBPaper00005504 | partial, WBPaper00005504
- nas-38: WBPaper00006525 | enriched, WBPaper00037950; WBPaper00050990; WBPaper00065841
- klf-1: enriched, WBPaper00037950 | partial, WBPaper00032071
- sec-10 (Exocyst complex component 5): WBPaper00045906 | enriched, WBPaper00051245
- nlp-23: WBPaper00004975
- cct-4: WBPaper00064889
- osm-11: WBPaper00032102
- exc-7: WBPaper00058767 | enriched, WBPaper00051245
- paf-2: WBPaper00024453
- tmem-39: WBPaper00060994
- dab-1: WBPaper00006219
- magu-4: WBPaper00002318 | enriched, WBPaper00037950; WBPaper00050990; WBPaper00065841
- hpd-1: WBPaper00006525; WBPaper00031468 | enriched, WBPaper00065841
- nra-4: WBPaper00006525 | partial, WBPaper00034730
- hgo-1: WBPaper00006525; WBPaper00031468; WBPaper00041915
- nfm-1: WBPaper00057136 | enriched, WBPaper00037950 | uncertain, WBPaper00050480
- timp-1 (NTR domain-containing protein): WBPaper00056623 | enriched, WBPaper00037950
- aha-1: WBPaper00004762
- coq-8: WBPaper00027036
- rheb-1: WBPaper00053813
- phb-1: WBPaper00035277
- yap-1: WBPaper00041976 | enriched, WBPaper00037950
- dpy-14: WBPaper00006525 | enriched, WBPaper00037950; WBPaper00061340
- drl-1: WBPaper00045036; WBPaper00062171 | enriched, WBPaper00037950
- hex-2: WBPaper00030867
- dpy-18: WBPaper00004203; WBPaper00005422; WBPaper00046085 | enriched, WBPaper00037950
- hsp-43: WBPaper00004387; WBPaper00060685 | enriched, WBPaper00037950; WBPaper00065841
- nlp-31: WBPaper00004975; WBPaper00032031 | enriched, WBPaper00037950; WBPaper00065841
- acbp-3: WBPaper00038378 | enriched, WBPaper00037950
- gpx-5: WBPaper00006525 | enriched, WBPaper00037950; WBPaper00065841
- cnb-1: WBPaper00024454
- egl-17: WBPaper00003045
- lips-3: enriched, WBPaper00037950; WBPaper00050990; WBPaper00061340; 1 more
- hbl-1: WBPaper00005909; WBPaper00050411
- daf-9: WBPaper00005054; WBPaper00006519; WBPaper00013396; 1 more
- rig-1: WBPaper00033047
- pgp-2: uncertain, WBPaper00028970
- rol-3 (Protein roller-3): WBPaper00006525; WBPaper00042458 | enriched, WBPaper00050990; WBPaper00065841
- wnk-1: WBPaper00030813 | uncertain, WBPaper00005281
- ptr-16: enriched, WBPaper00037950; WBPaper00050990; WBPaper00061340; 1 more
- rep-1: WBPaper00032402
- C03D6.1: WBPaper00044831 | enriched, WBPaper00037950
- rpn-10: WBPaper00049177
- vha-11: WBPaper00003195 | enriched, WBPaper00037950
- sut-2: WBPaper00032979
- mig-5: WBPaper00028396
- ulp-4: WBPaper00045692
- F44E2.4: enriched, WBPaper00037950; WBPaper00050990; WBPaper00061340; 1 more
- fmo-3 (Flavin-containing monooxygenase): WBPaper00006525; WBPaper00025133 | enriched, WBPaper00037950; WBPaper00065841
- nhr-79: WBPaper00061653
- ddr-1: WBPaper00041722
- puf-9: WBPaper00029255
- sdn-1: WBPaper00026825; WBPaper00051317
- acox-1.1: WBPaper00036473; WBPaper00066633 | enriched, WBPaper00065841
- grd-5: WBPaper00003717 | enriched, WBPaper00037950; WBPaper00061340
- fln-1: WBPaper00039984
- mlk-1: WBPaper00032209
- gtl-2: WBPaper00038410
- unc-130 (Forkhead box protein unc-130): WBPaper00004380
- ets-4: partial, WBPaper00037624
- let-805: WBPaper00003643 | enriched, WBPaper00061340; WBPaper00065841
- tba-1 (Tubulin alpha chain): WBPaper00002176
- abhd-5.2: WBPaper00046951
- pad-2 (GDP-fucose protein O-fucosyltransferase 2): partial, WBPaper00024260
- rme-6: WBPaper00025193 | enriched, WBPaper00037950
- nid-1: WBPaper00056581
- plr-1: WBPaper00046126
- mua-3: WBPaper00004799 | enriched, WBPaper00050990; WBPaper00051245; WBPaper00065841
- tmem-131 (Transmembrane protein 131 homolog): WBPaper00059347
- ins-36: WBPaper00042184
- crt-1: WBPaper00004880
- ztf-6: WBPaper00027683; WBPaper00029055
- egg-6: WBPaper00040470; WBPaper00040698 | enriched, WBPaper00037950; WBPaper00061340
- shc-1: WBPaper00006525; WBPaper00032209; WBPaper00032241
- daf-22: WBPaper00032517; WBPaper00033435; WBPaper00049951; 2 more | enriched, WBPaper00065841
- rsd-3: WBPaper00049720 | enriched, WBPaper00037950
- eri-7: WBPaper00032178 | enriched, WBPaper00050990
- ced-11: WBPaper00005281 | enriched, WBPaper00050990
- lin-39: WBPaper00029055 | partial, WBPaper00032330
- fkb-3: WBPaper00029155 | enriched, WBPaper00037950
- unc-23: WBPaper00048629 | enriched, WBPaper00037950
- vhp-1: WBPaper00024218
- mir-239.2: WBPaper00066207
- srgp-1: WBPaper00037766; WBPaper00037900
- vha-6: WBPaper00004842
- nlp-13: WBPaper00004975
- daf-12: WBPaper00004181
- tfg-1: WBPaper00038310
- mef-2: partial, WBPaper00004244
- hrg-2: WBPaper00040730
- pef-1: WBPaper00004766
- hrg-10: WBPaper00064607
- cnnm-3: WBPaper00050045
- nuo-6: WBPaper00036109 | enriched, WBPaper00037950
- lgc-21: enriched, WBPaper00037950; WBPaper00050990; WBPaper00061340; 1 more
- fcho-1: WBPaper00044287 | enriched, WBPaper00051245
- mab-3 (Protein male abnormal 3): WBPaper00004324 | enriched, WBPaper00065841
- nck-1: WBPaper00038275
- mek-1: WBPaper00032209 | enriched, WBPaper00037950
- lnp-1: partial, WBPaper00031526
- dif-1: WBPaper00002188
- F23F1.5: WBPaper00006525 | enriched, WBPaper00050990; WBPaper00051245
- grl-10: WBPaper00006525 | enriched, WBPaper00037950; WBPaper00050990; WBPaper00061340
- tiar-1: WBPaper00040559
- gstk-1: WBPaper00035091
- srz-99: uncertain, WBPaper00053510
- sli-1 (E3 ubiquitin-protein ligase CBL): WBPaper00041856
- mes-4: WBPaper00054298 | enriched, WBPaper00050990
- asd-2: WBPaper00031471
- nekl-2: WBPaper00046177; WBPaper00050382 | enriched, WBPaper00037950; WBPaper00050990; WBPaper00065841
- adh-1 (Alcohol dehydrogenase 1): WBPaper00041915
- irx-1 (Putative iroquois-class homeodomain protein irx-1): WBPaper00029055; WBPaper00040363
- mab-10: WBPaper00040121
- vab-10: WBPaper00040080 | enriched, WBPaper00051245 | partial, WBPaper00005913
- zyx-1: WBPaper00064685
- dlg-1: WBPaper00004510; WBPaper00004983; WBPaper00051293
- dhs-28: WBPaper00033435 | enriched, WBPaper00065841
- daf-16: WBPaper00045403; WBPaper00064632
- vha-5: WBPaper00004842 | enriched, WBPaper00037950; WBPaper00061340
- vha-19: WBPaper00041266
- F08G12.1: WBPaper00006525; WBPaper00030839
- eef-1A.1 (Elongation factor 1-alpha): WBPaper00048645
- dhp-1: WBPaper00004552 | enriched, WBPaper00037950; WBPaper00065841
- skr-5: WBPaper00038525
- gtnt-16: WBPaper00003859 | enriched, WBPaper00037950; WBPaper00065841
- let-363: WBPaper00053813
- col-43: WBPaper00025069
- crld-1: WBPaper00055605
- eppl-1: WBPaper00053550
- far-7: WBPaper00035306 | enriched, WBPaper00051245; WBPaper00065841
- mps-2: WBPaper00060702
- inx-3 (Innexin-3): WBPaper00005835
- lpr-3 (Lipocalin domain-containing protein): WBPaper00052963 | enriched, WBPaper00037950; WBPaper00061340
- mir-79: WBPaper00044200
- F16B4.4: WBPaper00036040 | enriched, WBPaper00065841
- daf-18: WBPaper00026795; WBPaper00061699
- tyr-2: WBPaper00036343
- vrk-1: WBPaper00006525; WBPaper00060273 | partial, WBPaper00035100
- rbm-26: WBPaper00006525; WBPaper00030963
- pcs-1: WBPaper00036020
- syx-2: WBPaper00059987
- sacy-1: WBPaper00049554
- cdo-1 (Cysteine dioxygenase 1): WBPaper00006525 | enriched, WBPaper00037950; WBPaper00051245; WBPaper00065841
- lin-28: WBPaper00056194; WBPaper00002728
- bli-3: WBPaper00004841; WBPaper00048645 | enriched, WBPaper00037950; WBPaper00065841
- atg-18: WBPaper00006525; WBPaper00056905
- bus-5: WBPaper00065106 | enriched, WBPaper00037950; WBPaper00061340; WBPaper00065841
- sel-11: WBPaper00065116
- cam-1: WBPaper00003653
- cah-4: WBPaper00040634 | partial, WBPaper00038260
- clr-1: WBPaper00049343; WBPaper00051396
- mir-235: WBPaper00042363
- agmo-1: WBPaper00046585 | enriched, WBPaper00037950; WBPaper00061340; WBPaper00065841
- unc-119: uncertain, WBPaper00054879
- abce-1: WBPaper00006525; WBPaper00024370
- hsp-12.6: WBPaper00041915
- syg-2
- wdr-23: WBPaper00006525; WBPaper00032980; WBPaper00042215
- ulp-2: WBPaper00048594
- cnc-4: WBPaper00032031 | enriched, WBPaper00037950
- gpa-12: WBPaper00003465; WBPaper00005783; WBPaper00006266
- rab-10: WBPaper00027018
- ptp-3: WBPaper00005259
- F18E3.11: enriched, WBPaper00037950; WBPaper00050990; WBPaper00061340; 1 more
- pmt-1: WBPaper00038215 | enriched, WBPaper00037950
- abtm-1: WBPaper00038292
- acs-2: WBPaper00025114; WBPaper00026800
- lin-4: WBPaper00041184
- acs-4: WBPaper00046981
- alg-2: WBPaper00040911; WBPaper00065028
- lon-3: WBPaper00005680 | enriched, WBPaper00065841
- T19B10.2: WBPaper00032031 | enriched, WBPaper00037950; WBPaper00061340; WBPaper00065841
- cest-24: WBPaper00006465 | enriched, WBPaper00037950; WBPaper00050990; WBPaper00065841
- manf-1: WBPaper00053758
- qua-1: WBPaper00006525 | enriched, WBPaper00037950; WBPaper00050990; WBPaper00065841
- hyl-2: WBPaper00033113
- oac-59: WBPaper00039866
- nhx-8: WBPaper00006525; WBPaper00005421
- mec-8 (RRM domain-containing protein): WBPaper00062197
- ard-1: WBPaper00031914; WBPaper00031915
- atx-3 (Ataxin-3 homolog): WBPaper00006525; WBPaper00029047
- lam-3: WBPaper00006014 | enriched, WBPaper00037950
- acs-5: WBPaper00031914; WBPaper00031915 | enriched, WBPaper00065841
- cyn-9: WBPaper00002957
- F49E2.5: WBPaper00002319
- zmp-2: WBPaper00036427 | enriched, WBPaper00037950; WBPaper00050990
- nlp-30: WBPaper00004975; WBPaper00032031 | enriched, WBPaper00050990; WBPaper00061340; WBPaper00065841
- smoc-1 (Thyroglobulin type-1 domain-containing protein): partial, WBPaper00055882
- ptc-3: WBPaper00037993 | enriched, WBPaper00037950; WBPaper00050990; WBPaper00061340; 1 more
- ufd-2: WBPaper00024334
- skp-1: partial, WBPaper00005345
- ppk-3: WBPaper00030839
- acs-20: WBPaper00006525 | enriched, WBPaper00037950; WBPaper00050990; WBPaper00061340
- nhr-48: uncertain, WBPaper00006412
- wts-1: WBPaper00034726
- blmp-1 (B lymphocyte-induced maturation protein 1 homolog): WBPaper00029055; WBPaper00037946; WBPaper00045017; 1 more
- clh-1: WBPaper00003816
- ndk-1: WBPaper00006525; WBPaper00043986 | enriched, WBPaper00037950
- dre-1: WBPaper00029151; WBPaper00036040; WBPaper00045017
- ugt-63: WBPaper00037704 | enriched, WBPaper00065841
- rab-14: WBPaper00037661
- bcl-11: partial, WBPaper00042262
- mai-2: WBPaper00006525; WBPaper00052941
- wrt-10 (WaRThog (hedgehog-like family)): WBPaper00028754 | enriched, WBPaper00037950
- egl-4: WBPaper00005774
- metr-1: WBPaper00006525 | enriched, WBPaper00037950; WBPaper00065841
- elc-1: WBPaper00048526
- doxa-1: WBPaper00041607
- nhr-66: WBPaper00042262; WBPaper00060702
- mltn-9: enriched, WBPaper00037950; WBPaper00050990; WBPaper00061340; 1 more
- pdi-6: WBPaper00006525; WBPaper00031857; WBPaper00064142
- col-183: WBPaper00056939
- tsp-21: WBPaper00046810 | enriched, WBPaper00037950
- srlf-34: enriched, WBPaper00051245; WBPaper00061340
- acdh-2: WBPaper00048645
- gst-7: WBPaper00031184
- pges-2: WBPaper00035442
- C53A5.13: enriched, WBPaper00037950; WBPaper00051245; WBPaper00061340
- K02D10.1 (Glycerol-3-phosphate phosphatase;Putative NipSnap protein K02D10.1): WBPaper00002318
